Organism: Homo sapiens
Source: Alliance of Genome Resources disease annotations
Evidence codes: IAGP association of genotype and phenotype

Associated genes (1):
- NDUFA1 (NADH:ubiquinone oxidoreductase subunit A1): implicated, IAGP

Disease: nuclear type mitochondrial complex I deficiency 12
A nuclear type mitochondrial complex I deficiency that has material basis in hemizygous mutation in the NDUFA1 gene on chromosome Xq24.
Identifier: DOID:0112099
Synonyms: MC1DN12
Parent terms: is a X-linked recessive disease; is a nuclear type mitochondrial complex I deficiency
